# positive regulation of DNA binding (GO:0043388)

Organism: Mus musculus
Source: miEAA, GO Annotations indirect mature

microRNAs (111):
- mmu-miR-1929-5p
- mmu-miR-320-3p
- mmu-miR-466f-3p
- mmu-miR-122-5p
- mmu-miR-29b-3p
- mmu-miR-494-3p
- mmu-miR-219a-5p
- mmu-miR-19b-3p
- mmu-miR-291a-5p
- mmu-miR-346-3p
- mmu-miR-375-3p
- mmu-miR-141-3p
- mmu-miR-362-3p
- mmu-miR-27a-3p
- mmu-miR-344e-3p
- mmu-miR-362-5p
- mmu-miR-124-3p
- mmu-miR-466k
- mmu-let-7e-5p
- mmu-miR-29a-3p
- mmu-let-7c-5p
- mmu-miR-374b-5p
- mmu-miR-466m-3p
- mmu-miR-9-5p
- mmu-miR-20b-5p
- mmu-miR-5101
- mmu-miR-377-3p
- mmu-miR-216b-5p
- mmu-miR-466p-3p
- mmu-miR-1a-3p
- mmu-miR-344d-3p
- mmu-miR-543-3p
- mmu-miR-410-3p
- mmu-miR-466a-5p
- mmu-miR-146a-5p
- mmu-miR-324-3p
- mmu-miR-344-3p
- mmu-miR-466e-5p
- mmu-miR-3090-5p
- mmu-miR-466i-5p
- mmu-miR-451a
- mmu-miR-27b-3p
- mmu-miR-181a-5p
- mmu-miR-495-3p
- mmu-miR-3097-5p
- mmu-miR-30e-5p
- mmu-miR-3065-5p
- mmu-miR-466c-3p
- mmu-miR-291b-5p
- mmu-miR-466b-3p
- mmu-miR-3089-5p
- mmu-miR-23b-3p
- mmu-miR-297a-5p
- mmu-miR-21a-5p
- mmu-miR-297c-5p
- mmu-miR-30a-5p
- mmu-miR-133a-3p
- mmu-miR-1b-5p
- mmu-miR-216a-5p
- mmu-miR-17-5p
- mmu-miR-1197-3p
- mmu-miR-1192
- mmu-miR-292a-5p
- mmu-miR-297b-5p
- mmu-miR-181b-5p
- mmu-miR-3059-5p
- mmu-miR-329-3p
- mmu-miR-212-3p
- mmu-miR-34b-5p
- mmu-miR-340-5p
- mmu-miR-20a-5p
- mmu-miR-106a-5p
- mmu-miR-1187
- mmu-miR-132-3p
- mmu-miR-15a-5p
- mmu-miR-1195
- mmu-miR-683
- mmu-miR-466o-3p
- mmu-miR-511-3p
- mmu-miR-181d-5p
- mmu-miR-369-3p
- mmu-miR-200a-3p
- mmu-miR-449a-5p
- mmu-miR-344c-3p
- mmu-miR-92a-3p
- mmu-miR-129-5p
- mmu-miR-142a-3p
- mmu-miR-298-5p
- mmu-miR-203-3p
- mmu-miR-466p-5p
- mmu-miR-709
- mmu-miR-425-5p
- mmu-miR-26a-5p
- mmu-miR-590-3p
- mmu-miR-155-5p
- mmu-miR-466d-5p
- mmu-miR-181c-5p
- mmu-miR-204-5p
- mmu-miR-1264-3p
- mmu-miR-182-5p
- mmu-miR-290a-5p
- mmu-miR-18a-5p
- mmu-miR-338-5p
- mmu-miR-7b-5p
- mmu-miR-136-5p
- mmu-miR-466i-3p
- mmu-miR-3470a
- mmu-miR-466l-5p
- mmu-miR-1198-5p
- mmu-miR-301b-3p
- mmu-miR-1936
